# cardiac muscle thin filament assembly

Organism: Danio rerio
Source: Gene Ontology annotations
Aspect: biological process
Evidence codes: IBA biological aspect of ancestor

The aggregation, arrangement and bonding together of proteins to form the actin-based thin filaments of myofibrils in cardiac muscle.

Genes annotated directly (1):
- nrap (nebulin-related anchoring protein): involved in, IBA

Identifier: GO:0071691
Parent terms: is a actin filament organization; part of cardiac myofibril assembly
